GO term: branched-chain alpha-ketoacid dehydrogenase complex
Species: Sus scrofa
Database: Gene Ontology annotations
Description: A multi-enzyme complex that catalyzes the oxidative decarboxylation of branched-chain alpha-ketoacids derived from L-leucine, L-isoleucine, and L-valine to branched-chain acyl-CoAs. The complex comprises multiple copies of three enzymes referred to as E1, E2 and E3: branched-chain alpha-ketoacid dehydrogenase (E1, a heterotetramer of two alpha and two beta subunits), dihydrolipoyl transacylase (E2), and dihydrolipoamide dehydrogenase (E3). Additional proteins may also be present.
Identifier: GO:0160157
Synonyms: BCKD complex; BKDH complex
Parent terms: is a alpha-ketoacid dehydrogenase complex; is a transferase complex
Aspect: cellular component
Evidence codes: IBA biological aspect of ancestor; IEA electronic annotation

Genes annotated directly (4):
- BCKDHA (branched chain keto acid dehydrogenase E1 subunit alpha): part of, IBA; IEA
- BCKDHB (branched chain keto acid dehydrogenase E1 subunit beta): part of, IBA; IEA
- DBT (dihydrolipoamide branched chain transacylase E2): part of, IBA
- DLD (dihydrolipoamide dehydrogenase): part of, IEA
